microRNA set: GO0030140 trans golgi network transport vesicle
Species: Rattus norvegicus
Database: miEAA, miRWalk GO mature

microRNAs (2):
- rno-miR-133a-3p
- rno-miR-133b-3p
